Compounds and their targets, Probes & Drugs
Organism: Homo sapiens
Each line gives the genes, then the name.

CTSL (biochemical pActivity 5.09); REP (covalent; biochemical pActivity 5.81) -> PD234854
CTSL (biochemical pActivity 5.17); CTSS (biochemical pActivity 7.75); CTSK (biochemical pActivity 5.23) -> PD129533
CTSL (biochemical pActivity 5.27) -> [2-Phenylacetophenone]thiosemicarbazone
CTSL (biochemical pActivity 5.27); PPO2 (biochemical pActivity 5.85) -> PD133635
CTSL (biochemical pActivity 5.27); PPO2 (biochemical pActivity 6.85) -> SSAA09E1
CTSL (biochemical pActivity 5.31) -> PD184159
CTSL (biochemical pActivity 5.33); CTSS (biochemical pActivity 8.7); CTSB (biochemical pActivity 5.19) -> PD080694
CTSL (biochemical pActivity 5.36) -> PD182761
CTSL (biochemical pActivity 5.37); CTSC (biochemical pActivity 7.22; cellular pActivity 7.04) -> Cathepsin C-IN-5
CTSL (biochemical pActivity 5.38); CTSB (biochemical pActivity 5.44); CTSS (biochemical pActivity 9.1) -> PD080989
CTSL (biochemical pActivity 5.39); CTSS (biochemical pActivity 5.75) -> Cathepsin L/S-IN-1
CTSL (biochemical pActivity 5.51); CTSB (biochemical pActivity 8.43; cellular pActivity 8.61) -> CA-074
CTSL (biochemical pActivity 5.55); CTSS (biochemical pActivity 5.21); CTSK (biochemical pActivity 5.19) -> PD138339
CTSL (biochemical pActivity 5.57); CTSS (biochemical pActivity 9.4); CTSB (biochemical pActivity 5.5) -> PD084202
CTSL (biochemical pActivity 5.58); CTSS (biochemical pActivity 7.96); CTSB (biochemical pActivity 4.88) -> PD084137
CTSL (biochemical pActivity 5.67); CTSB (biochemical pActivity 5.25) -> PD178515
CTSL (biochemical pActivity 5.72); CTSB (biochemical pActivity 5.19); CTSS (biochemical pActivity 5.85) -> PD169000
CTSL (biochemical pActivity 5.8); CTSV (biochemical pActivity 5.7) -> PD218960
CTSL (biochemical pActivity 5.92); CTSS (biochemical pActivity 8.22) -> PD129534
CTSL (biochemical pActivity 5.96); CTSS (biochemical pActivity 7.36); CTSK (biochemical pActivity 5.28) -> PD138347
CTSL (biochemical pActivity 5.99); CTSB (biochemical pActivity 4.89) -> PD179076
CTSL (biochemical pActivity 6.0) -> PD178024
CTSL (biochemical pActivity 6.0); CAPN1 (biochemical pActivity 5.22); CTSB (biochemical pActivity 5.82) -> KSI-3716
CTSL (biochemical pActivity 6.0); CTSS (biochemical pActivity 8.82; cellular pActivity 9.05) -> PD004564
CTSL (biochemical pActivity 6.01); CTSB (biochemical pActivity 5.9) -> PD187864
CTSL (biochemical pActivity 6.04) -> PD178767
CTSL (biochemical pActivity 6.16); CTSS (biochemical pActivity 6.07); CTSK (biochemical pActivity 5.2) -> PD138379
CTSL (biochemical pActivity 6.19); CTSK (biochemical pActivity 4.89); CTSS (biochemical pActivity 6.23) -> PD138341
CTSL (biochemical pActivity 6.2); CTSK (biochemical pActivity 4.55); CTSS (biochemical pActivity 6.72) -> PD138375
CTSL (biochemical pActivity 6.25); CTSB (biochemical pActivity 8.28); CTSS (biochemical pActivity 6.11) -> PD129538
CTSL (biochemical pActivity 6.37); CTSS (biochemical pActivity 6.62); CTSK (biochemical pActivity 4.54) -> PD138361
CTSL (biochemical pActivity 6.4); CTSS (biochemical pActivity 6.01); CTSK (biochemical pActivity 4.52) -> PD138365
CTSL (biochemical pActivity 6.47); CTSS (biochemical pActivity 6.36); CTSK (biochemical pActivity 4.8) -> PD138377
CTSL (biochemical pActivity 6.54); CTSS (biochemical pActivity 6.52); CTSK (biochemical pActivity 4.47) -> PD138345
CTSL (biochemical pActivity 6.63) -> PD184158
CTSL (biochemical pActivity 6.65) -> PD178514
CTSL (biochemical pActivity 6.9); CTSB (biochemical pActivity 5.02) -> PD184157
CTSL (biochemical pActivity 6.9); CTSS (biochemical pActivity 7.11); CTSK (biochemical pActivity 5.82) -> N-benzoyl-phenylalanyl-glycine-nitrile
CTSL (biochemical pActivity 6.91); RHODESAIN (covalent; biochemical pActivity 7.21) -> PD224793
CTSL (biochemical pActivity 6.94); RHODESAIN (covalent; biochemical pActivity 7.58) -> PD224767
